HMGA1 (high mobility group AT-hook 1)
Homo sapiens, ChEA3 tissue library, other lower GI

Content: genes co-expressed with the factor in samples of this tissue

Co-expressed genes (300):
REPIN1, FGFR4, EPHB2, SLC45A3, ABR, LRP5, FOXA3, NECTIN1, ST14, CALM3, RAPGEF1, NECAB2, NEUROG3, TOR4A, HDGF, LASP1, PPP1R1B, PPIF, KHSRP, TTYH3, PFN1, TFF3, PIEZO1, CDX2, SH3BP4,
RAVER1, GRB2, VASP, MYH14, REG4, LRP10, WDR1, PDXK, CEP170B, DAB2IP, DHCR7, GPX2, AKAP1, ARHGEF10L, JADE2, B3GNT3, CMIP, CHRM4, TP53I11, P4HB, SSTR3, EFNB1, SREBF2, MYO1D, SESN2,
ILRUN, MINK1, EFHD2, PCNX3, RXRA, SRC, PVR, GRK2, FURIN, MMP15, SOX9, AGPAT3, KIF1C, ACTG1, ZC3H7B, ARF3, INTS1, PIK3C2B, FOXP4, TMEM179, PLEKHA6, SIRPA, CDC42EP5, PRAG1, SF3A1,
TNS3, MYO18A, HNF4A, TLE3, CYP2S1, SPNS2, SYNPO, MNX1, SPINK4, SDC1, PHRF1, ELF4, ACVR1B, ZNF687, EFNA2, PTPRF, SURF4, EIF4G1, GNB1, MAPK13, BRPF3, GRK5, TNRC18, SDF4, MFN2,
HCFC1, TRIM8, SBF1, DAP, NDST1, WWP2, TMEM164, NOTCH1, STK11, CCL25, PCSK9, BAHCC1, NYAP1, ZFPM1, OGDH, IRAK1, SLCO2A1, NHERF1, ADGRB2, ARHGEF18, STARD10, SIPA1L3, DGKZ, RAI1, HNRNPL,
CSNK1G2, CEBPA, TSNARE1, ITLN1, AMDHD2, ITM2C, EEF2, SHB, PRXL2B, LAMP1, MAPKAPK3, AGRN, MYH9, ALDOA, SLC39A5, C2orf72, TMEM51, AC009014.3, CDKN1A, MGAT5, LARP1, PTPRN, QSOX1, PABPC1, POM121,
CHMP4B, USH1C, HIRA, ALKBH5, RAP1GAP, KLF13, ENTPD6, SEPTIN9, APH1A, SUPT6H, NKX2-3, MGAT4B, KRT8, CTSD, GNA11, JUP, ITPR3, EPPK1, DHX38, CAMK2N1, MAN2B1, VDR, LGALS4, PTK2B, CRACD,
NRARP, PIGS, ADM2, ARHGAP35, BCL7B, SENP3, AQP1, IRF2BPL, TRIM14, TSPAN7, PLCB3, MAFG, CAMSAP3, GATAD2A, RNF44, PI4KA, INSIG1, PLXNA2, DHCR24, FTL, GATA6, PKM, FCAMR, PXN, PITX2,
DAG1, ALDH1B1, CHAT, RNF43, GUCA1A, METRNL, ATP4A, ZNF511-PRAP1, FLII, ACTN1, DVL3, SYNDIG1L, DUSP26, ERBB2, CDK18, SRCAP, NOP53, HNF1A, PLEC, TINAGL1, CAPN15, TNIP1, PKP3, ACSS1, DVL1,
ARHGAP27, GMDS, IGSF9B, SKI, CLDN2, KMT2D, SMG5, PLAGL2, SLC12A7, DCAF11, GUCD1, TPRG1L, DOCK6, NIPSNAP1, PRRC2A, ARAP1, ITGA3, NHSL3, TMEM106C, ADD1, NEURL1, ATXN2L, RGMB, LCN10, NUCB1,
RAB5IF, MAPKAPK2, WNK2, CCND1, PIK3R2, MOGS, CABIN1, CHTF8, KCTD5, MAP3K11, PLEK2, TMPRSS2, DOT1L, CARD10, ISX, MISP, ATG2A, ARHGAP4, NOMO1, CERK, MYRF, TMEM176B, VEGFA, UBE2Q1, PLEKHG6,
DAZAP2, CANT1, CD68, THRA, ATOH1, MUC2, RP11-958N24.1, FAM163B, EIF2AK1, ASL, H1-10, FASN, SLC22A23, DCAF7, ADGRG1, NOL4L, UCN3, FZD7, RIN3, MARK2, SLC9A3, HMX3, FBRS, SSTR5, IL22RA1
